Organism: Homo sapiens
Source: ChEA3 tissue library, breast
Content: genes co-expressed with the factor in samples of this tissue

Co-expressed genes (300):
OCRL, PHF6, ZBTB33, MMGT1, DCUN1D4, CUL4B, FAM199X, ZNF75D, ZNF146, MAP3K7, TMLHE, SLC25A14, ZNF322, GABPA, NUDT12, C1GALT1C1, PRRC1, RAD17, MTX3, RLIM, MIER3, ATP6V1C1, EXOC1, SMARCAD1, CEP120,
AC004383.3, WRN, STT3B, EFCAB7, VBP1, SKIC3, PPWD1, MOSPD1, MATR3, XPO1, ETAA1, HS2ST1, PSMD10, ZNF189, PREPL, ZBED8, ALCAM, SF3B1, FUBP1, SRP9, SNX14, MARCHF7, PDIK1L, RBBP4, TNKS,
VIRMA, LRRC40, CHIC1, TENT2, GFM2, UBXN2B, RNF146, HAUS6, MED23, LRCH2, ZMYM4, SIRT1, ZZZ3, ZBTB41, ELMOD2, SPIN1, PGM3, TASOR, SLC25A36, RANBP6, PRPF39, HNRNPH2, ZNF227, IL13RA1, TCEA1,
MIB1, POLR3F, UHRF2, CCNT2, ORMDL1, TRAPPC11, CUL3, ZNF280C, UFM1, ZFP62, CDC23, PJA2, FCHO2, MANEA, TMED7, DMXL1, SLC25A46, MTERF3, PAXBP1, ERBIN, EIF3E, ZMYM1, MBLAC2, ZSCAN32, RBM12B,
FNIP1, C8orf88, CCDC121, ZBTB26, PURG, WDR48, PRKAB2, MTFR1, RPRD1A, ZNF510, OBI1, CANX, HLTF, ZNF354A, KIAA0753, RP11-578O24.2, HEATR5B, MINDY3, ATF2, ZNF627, ZBTB10, RC3H2, ZFYVE16, XRN2, DNAJC13,
ZC3H11A, ZNF658B, PIKFYVE, AP1AR, SMAD5, HBS1L, ZNF484, RP11-611L7.2, ZNF24, ZNF112, TAF2, YTHDF3, MAK16, ZSCAN9, RAD54B, CHM, ZNF287, LAMP2, SOCS4, PCMTD2, GPR180, HTATSF1, SPAG9, YTHDC2, TSTD2,
ZBTB6, OTUD6B, ZSCAN21, ALS2, AIFM1, ORC5, CBLL1, CUL2, R3HCC1L, RARS2, ATP11C, TOP2B, EFR3A, NKRF, RNGTT, C5orf24, C2CD5, SMARCA5, RPL39, DNAJB14, HNRNPA1P16, WASHC2A, FOXE1, FASTKD3, FBXO38,
LTN1, GTF3C3, STAM, VN1R83P, ADAM9, EMC2, SCAMP1, DPY19L4, ARHGAP12, STXBP5, HEXB, ARMC1, LIG4, SLC35A1, ALG6, ZNF260, EDEM3, ZBED8L, LYSMD3, RRAGB, UHMK1, LARS1, NCKAP1, STAM2, C4orf46,
TRMT10A, BTAF1, VN1R81P, ICE1, BBS10, RP11-474D14.2, FHIP2A, MTNAP1, MORF4L2, ARL5B, PANK3, WDCP, TRMT13, PKN2, PPAT, RP11-415I12.2, RIMOC1, TRIM60P18, BBS4, INTS8, AZI2, MMP16, FOXJ3, POLI, BPNT2,
C2orf76, TRPC1, USP25, VMA21, GNPDA1, GPBP1, LAMTOR3, ZRANB2, AASDH, ORC3, FAM76B, TADA1, ZNF140, SNX30, QKI, MAN2A1, ACAP2, RINT1, ZBTB1, NEMP1, INA, KLHL9, ZUP1, FBXO30, RMP64,
FPGT, RPE, PABIR2, NUFIP2, RSPO2, OSBPL9, SAMTOR, ZNF700, UTP14A, RAB28P5, HSPA9, AGGF1, SLC35B3, TAF9B, PAFAH1B1, RNF2P1, LARP4, NUP54, PPP4R2, SS18, PIK3R4, COG3, SLC30A5, PHOSPHO2, TOPBP1,
CDC7, TMEM260, TMEM167A, ZNF184, ZFP1, ZNF354C, CNOT8, SCML2, IARS1, ZNF84, USP9X, CD164, CIBAR1, GRPEL2, COG5, WASHC2C, SCAF8, ZDHHC21, GZF1, UBE2E1, CKAP2, FKTN, VCPKMT, TRUB1, ZBTB5

Transcription factor: ZNF449 (zinc finger protein 449)
